Phenotype: resistance to chemicals: normal (methylmercury chloride)
Species: Saccharomyces cerevisiae S288C
Database: Saccharomyces Genome Database phenotype annotations
Parent terms: is a resistance to chemicals: normal

Genes whose perturbation gives this phenotype (12):
- COS111 (Cos111p): overexpression, classical genetics PMID:17141224
- CTF13 (Ctf13p): overexpression, classical genetics PMID:17141224
- DAS1 (SCF ubiquitin ligase complex subunit DAS1): overexpression, classical genetics PMID:17141224
- DIA2 (DNA-binding SCF ubiquitin ligase subunit DIA2): overexpression, classical genetics PMID:17141224
- HRT3 (SCF ubiquitin ligase complex subunit HRT3): overexpression, classical genetics, SD -ura liquid medium PMID:17141224
- MDM30 (SCF ubiquitin ligase complex subunit MDM30): overexpression, classical genetics PMID:17141224
- MET30 (ubiquitin-binding SDF ubiquitin ligase complex subunit MET30): overexpression, classical genetics PMID:17141224
- MFB1 (Mfb1p): overexpression, classical genetics PMID:17141224
- PFU1 (Pfu1p): overexpression, classical genetics PMID:17141224
- SKP2 (putative SCF ubiquitin ligase complex subunit SKP2): overexpression, classical genetics, SD -ura liquid medium PMID:17141224
- UCC1 (Ucc1p): overexpression, classical genetics, SD -ura liquid medium PMID:17141224
- YDR131C (uncharacterized protein): overexpression, classical genetics, SD -ura liquid medium PMID:17141224
